Organism: Homo sapiens
Source: DisGeNET, all sources
Class: Disease or Syndrome

Score 0.3 or more (16):
- AGER (advanced glycosylation end-product specific receptor)
- CACNA2D1 (calcium voltage-gated channel auxiliary subunit alpha2delta 1)
- CYP17A1 (cytochrome P450 family 17 subfamily A member 1)
- GFRA1 (GDNF family receptor alpha 1)
- GRM5 (glutamate metabotropic receptor 5)
- HMGB1 (high mobility group box 1)
- HTR2C (5-hydroxytryptamine receptor 2C)
- NTRK1 (neurotrophic receptor tyrosine kinase 1)
- OPRM1 (opioid receptor mu 1)
- PRKG1 (protein kinase cGMP-dependent 1)
- SCN9A (sodium voltage-gated channel alpha subunit 9)
- SCN10A (sodium voltage-gated channel alpha subunit 10)
- TAC1 (tachykinin precursor 1)
- TNF (tumor necrosis factor)
- CXCR4 (C-X-C motif chemokine receptor 4)
- GAL (galanin and GMAP prepropeptide)

Disease: Neuralgia, Vidian
UMLS: C0042656
